microRNA set: protein insertion into membrane (GO:0051205)
Species: Mus musculus
Database: miEAA, GO Annotations indirect mature

microRNAs (12):
mmu-miR-466f-3p, mmu-miR-467f, mmu-miR-15a-5p, mmu-miR-324-3p, mmu-miR-340-5p, mmu-miR-17-5p, mmu-miR-149-5p, mmu-miR-3059-5p, mmu-miR-9-5p, mmu-miR-24-3p, mmu-miR-124-3p, mmu-miR-181a-5p
